Organism: Homo sapiens
Source: Harmonizome dataset HPO Gene-Disease Associations
Set type: phenotype
Association: gene-phenotype associations by mapping disease genes to disease phenotypes
Measurement: association by data aggregation

Genes (44):
- CDC6 (cell division cycle 6)
- CHST3 (carbohydrate sulfotransferase 3)
- PCNT (pericentrin)
- PLEC (plectin)
- HOXA2 (homeobox A2)
- DCHS1 (dachsous cadherin-related 1)
- B3GAT3 (beta-1,3-glucuronyltransferase 3)
- POMT1 (protein O-mannosyltransferase 1)
- CHD7 (chromodomain helicase DNA binding protein 7)
- GATA1 (GATA binding protein 1)
- CRPPA (CDP-L-ribitol pyrophosphorylase A)
- LMBRD1 (LMBR1 domain containing 1)
- GBA1 (glucosylceramidase beta 1)
- DDX11 (DEAD/H-box helicase 11)
- RNU4ATAC (RNA, U4atac small nuclear)
- FGF3 (fibroblast growth factor 3)
- EFTUD2 (elongation factor Tu GTP binding domain containing 2)
- TBX15 (T-box transcription factor 15)
- SKIC3 (SKI3 subunit of superkiller complex)
- ABHD5 (abhydrolase domain containing 5, lysophosphatidic acid acyltransferase)
- CDT1 (chromatin licensing and DNA replication factor 1)
- ORC4 (origin recognition complex subunit 4)
- ORC1 (origin recognition complex subunit 1)
- TWIST1 (twist family bHLH transcription factor 1)
- GLI3 (GLI family zinc finger 3)
- EYA1 (EYA transcriptional coactivator and phosphatase 1)
- MED12 (mediator complex subunit 12)
- KCTD1 (potassium channel tetramerization domain containing 1)
- B3GLCT (beta 3-glucosyltransferase)
- FAT4 (FAT atypical cadherin 4)
- MBD5 (methyl-CpG binding domain protein 5)
- SALL1 (spalt like transcription factor 1)
- TFAP2A (transcription factor AP-2 alpha)
- SMAD4 (SMAD family member 4)
- SEMA3E (semaphorin 3E)
- CHUK (component of inhibitor of nuclear factor kappa B kinase complex)
- AMER1 (APC membrane recruitment protein 1)
- NIN (ninein)
- RBM10 (RNA binding motif protein 10)
- ATRX (ATRX chromatin remodeler)
- FGFR2 (fibroblast growth factor receptor 2)
- POC1A (POC1 centriolar protein A)
- ORC6 (origin recognition complex subunit 6)
- TP63 (tumor protein p63)

Gene set: aplasia/hypoplasia of the ear
The presence of aplasia or developmental hypoplasia of the ear. (Human Phenotype Ontology, HP_0008771)
Link: http://compbio.charite.de/hpoweb/showterm?id=HP:0008771
